Organism: Caenorhabditis elegans
Source: Alliance of Genome Resources curated wild-type expression

Genes expressed here (1):
- etr-1 (RRM domain-containing protein): (Nematoda Life Stage, in situ reporter) PMID:21611156

Structure: cloacal sphincter muscle
sphincter muscle of male cloaca.
Identifier: WBbt:0005805
Parent terms: is a cloacal muscle
